FOXQ1 (forkhead box Q1)
Homo sapiens, ChEA3 tissue library, adipose

Content: genes co-expressed with the factor in samples of this tissue

Co-expressed genes (300):
ACOD1, HMGA2, TAGLN3, MMP10, NKAIN1, CXCL3, CXCL1, WTAPP1, GDNF, LCE3D, CSF3, IL11, EREG, TFPI2, PLAU, MMP1, SERPINA9, LIF, MMP3, CSF2, PHLDA1, PTGS2, SERPINB4, CXCL5, SH2D5,
SERPINB2, IL1B, IL1A, LRRC15, CAMK1G, CXCL6, BDKRB1, NRG1, UCN2, FGF19, RP11-404P21.8, PLEK2, E2F7, ZNF280A, POU2F2, MFSD2B, IL6, CXCL8, SACK1G, CDCP1, CES5A, IL24, FOSL1, PMAIP1, GPR68,
COXFA4L3, INHBA, ZIC2, PPP4R4, AC073135.3, CALCA, RND3, ATP2B1, EPHB1, STC1, NR0B1, HSP90AA6P, HSPE1P3, IVL, HMGA1P1, CEND1, COL10A1, SYNJ2, LIMK1, CEACAMP9, HAS2, WNT7B, COL13A1, SERPINB8, SCG5,
IER3, B3GALNT2P1, HSPH1, TUBB3, ARSI, NT5E, CNIH3, GOT2P2, NAMPTP1, CHRNA9, FRMD5, RP11-193H5.2, SLC35F2, RP11-550F7.1, LCE2A, GFPT2, MFSD2A, IL12A, RP11-312J18.5, RRAD, TMEM132A, SSX2IP, ADORA2A, DCLK3, ABHD17C,
LPXN, SNRPFP1, VSTM2B, MMP14, POU3F2, SNRPEP4, AHRR, GS1-184P14.2, ATP13A3, EHF, SEMA7A, MSANTD3, CDK17, FOXF1, VEGFC, ACTR3, SPRR2D, AC098614.2, SPHK1, HS3ST3A1, SEC14L1P1, HNRNPF, CDC25A, CLCF1, TMEM233,
CNOT6LP1, CLDN11, PFKP, TNFRSF12A, SPDL1, CLIP2, GJA3, MEX3C, COL7A1, IQCJ-SCHIP1, NHLH2, FHOD3, KCTD17, ELFN1, BNIP3P1, CDKL2, RAB27B, CD274, HMGA1, DNAH5, RP11-544O24.2, CLGN, BEX1, CTPS1, EVA1A,
HKDC1, RPSAP44, NAP1L1P1, SLC39A14, TAC1, GPS2P1, HNRNPAB, MYO1B, SMS, TUBA1C, PARP1P1, PSMD2, PDCL3P3, GALNT6, KIF18A, RP1-232L22__B.1, PRR7, EXT1, CIP2A, SRF, RP11-760D2.10, NAA15, RPL7AP6, SUPT20HL2, DYRK3,
RP11-185N2.1, HNRNPA1P8, CSMD2, ELOVL4, NKPD1, MCHR1, STEAP1B, ANPEP, RIN1, RPL12P38, ATP2A2, SDAD1P2, SLC16A6, MANF, INSYN2B, ACP7, PLEKHN1, QPCT, ITGA2, ATF4P1, ATF4P2, ARF6, KIAA1549L, NAP1L1P3, DOCK10,
RP11-466G12.2, RP11-82H13.2, SHH, XPOTP1, GPRIN1, RP11-3J10.7, LRRC73, SRP54, RP11-1012A1.7, FZD8, CKAP2L, TMA16P1, SRSF1, RP11-7F17.1, CTAGE11P, PTP4A1, UBE2S, SHCBP1, EIF2S3B, EIF2S2P3, DHX15, PTBP1P, PPP2CA, AC007919.18, LRRC17,
PDLIM4, MKRN4P, POLR2MP1, HMGB1P20, NUS1P1, MAPK6, PERM1, STYK1, IL36RN, CXCL2, UBE2SP2, FDX1P1, DNAJB5, ETV1, UBE2D3, RP11-73B8.2, SINHCAF, PLAUR, ADCY8, RP11-384B12.2, IPO7, RIPK2, HMGA1P6, PHB1P10, ACTG1,
DDX10P2, ARHGAP11A, VDAC1P7, SEPHS2P1, RPSAP52, H2AZ1, WNT5A, ACTBP7, KB-1396H2.2, RP11-457K10.2, FRG2FP, BRCA1, LARP4P, GDF15, RP11-69M1.3, NCS1, SRPK1, SHISAL1, TSGA10IP, ACTG1P14, TIMCCP1, LDHAP7, TUBB4AP1, SPOCD1, RPL7AP66,
PSME2P2, MTHFD2P7, C10orf55, FAR1P1, NIFKP6, SMIM21, ENSAP2, FLNC, BRSK1, RP11-23F23.3, BTG3, PFKFB4, ORAI1, C1orf94, AC009506.2, PTGER1, BRPF1, STX1A, TMCO5B, HNRNPA1L3, CTC-260E6.2, RAB6D, FKBP1C, SETP3, PPP2R2DP1
